# PMC7373278-pone.0236187.s013.xlsx-T47D Genes Overexpressed In AR-Gene AR

Organism: Homo sapiens
Source: Enrichr library Rummagene transcription factors
Set type: gene sets mined from supplementary tables of open-access papers
Resource: https://rummagene.com/

Genes (233):
HMGCR, ALPL, FKBP5, FAM107B, LCMT1, IL6R, ATP8B3, DSP, RIOK2, BCAR1, ACSL1, LRRC15, GCLM, KIAA1217, COL6A1, VIPR1, NAMPT, ZBTB7B, DIPK2A, AZGP1, ENDOD1, SERINC5, TIPARP, SGK1, FSCN1,
HSPB1, TSC22D2, MBOAT2, SFN, MAP1A, PER1, RAB11FIP1, MAN1A1, KRT7, LDLR, ATAD2, SLC16A3, TRNP1, FBXO32, HSPH1, CAPN8, SPSB1, OTULINL, HIF1A, TSC22D3, ARHGEF37, CRYAB, LPIN1, IMPDH1, DHCR7,
FLRT3, SOD2, TM4SF1, KRT16, KRT6B, PRR15, DNAJB4, LDHA, ETS2, MRFAP1, SRGN, PCDH1, RHOBTB2, IL20RA, SLPI, FHL3, OVOL1, CLCC1, SAT1, DLX1, F3, ATP1A1, EZR, SYBU, SLC25A18,
KRT5, NME7, SCD, LAD1, CD44, TMEM131L, PKP1, BIRC3, EGFR, INSIG1, SGMS1, QSOX1, KRT6C, SQLE, PIK3R1, SLCO4A1, PHLDA2, SERPINA3, P4HA2, MVD, SCNN1B, KLF5, UNC5B, LPCAT1, S100A14,
ATP2B1, XKRX, CRYBG2, ZNF750, PLEC, GLUL, TFCP2L1, HMGB3, RUNX1, HMGCS1, DYNC1H1, CYP1A1, PRDM10, AQP3, NGFR, S100A10, ST3GAL4, CLDN8, ABLIM3, SACK1A, AHNAK, SLC22A23, SLC25A25, SERPINB8, SQOR,
MAP7D2, CLIC6, RDH16, BMF, RPS6KA5, PPM1L, GREB1L, MAPRE2, RASD2, CPEB4, KLF4, ABCA12, MRFAP1L1, PPL, GPR37, FASN, KCNH2, GDPD5, ADGRA2, FETUB, CCND1, NEDD4L, AHNAK2, SP6, MYO10,
KCNJ11, PLLP, KRT80, NOTCH2, NEBL, TRIM29, PXDN, LYPD3, ATP1B1, FOSL1, BCL6, DAPP1, CYP51A1, PRR15L, CYP27A1, CSRNP1, TIPE3, FAXDC2, NPC1, TBC1D8, CKAP4, NDRG1, CCL22, STOM, TMEM63C,
FOSL2, ZNF280C, HSD11B2, VGF, TINCR, ITGA6, TENT5B, LMO7, CEBPD, SEC14L2, HMOX1, NET1, MMP15, CD9, GALNT2, DPYSL2, S100A11, MSMO1, KLF2, NFKBIA, CPM, SRGAP1, GALNT6, KRT10, KRT6A,
PACSIN1, CEMIP2, TXNRD1, COTL1, CHRNA3, GTF3C6, GPR153, PTGDR2, ARL4D, MAFB, SCUBE2, ARHGAP32, EPHA2, DGKD, GLRX, SLC6A6, PDLIM1, ERRFI1, KCNC4, UBN1, SLC7A8, GAL, PYGB, SLC16A6, EGLN3,
JAK2, AKAP13, SCNN1G, EMP1, GPSM2, ANXA1, ST3GAL1, LRRC31

Study: PMC7373278
